GO term: positive regulation of granulocyte colony-stimulating factor production
Species: Gallus gallus
Database: Gene Ontology annotations
Description: Any process that activates or increases the frequency, rate, or extent of production of granulocyte colony-stimulating factor.
Identifier: GO:0071657
Synonyms: positive regulation of colony stimulating factor 3 (granulocyte) production; positive regulation of CSF3 production; positive regulation of filgrastim production; positive regulation of G-CSF production; positive regulation of granulocyte colony stimulating factor production; positive regulation of lenograstim production
Parent terms: is a regulation of granulocyte colony-stimulating factor production; is a positive regulation of macrophage colony-stimulating factor production
Regulates: positively regulates granulocyte colony-stimulating factor production
Aspect: biological process
Evidence codes: IEA electronic annotation

Genes annotated directly (2):
- ISL1 (ISL LIM homeobox 1): involved in, IEA
- CD34 (CD34 molecule): involved in, IEA
